endomyocardial fibrosis
Danio rerio, Alliance of Genome Resources disease annotations

A condition characterized by the thickening of the ventricular ENDOCARDIUM and subendocardium (MYOCARDIUM), seen mostly in children and young adults in the TROPICAL CLIMATE. The fibrous tissue extends from the apex toward and often involves the HEART VALVES causing restrictive blood flow into the respective ventricles (CARDIOMYOPATHY, RESTRICTIVE).

Identifier: DOID:12932
Synonyms: African endomyocardial fibrosis; Becker's disease; Endomyocardial Fibroses; endomyocardial sclerosis; obscure African cardiomyopathy
Parent terms: is a cardiomyopathy; is a restrictive cardiomyopathy
Evidence codes: IEA electronic annotation

Associated genes (7):
- ccl35.2 (chemokine (C-C motif) ligand 35, duplicate 2): marker via orthology, IEA based on Ccl2 (Rno)
- ccl38.1 (chemokine (C-C motif) ligand 38, duplicate 1): marker via orthology, IEA based on Ccl2 (Rno)
- ccl38.6 (chemokine (C-C motif) ligand 38, duplicate 6): marker via orthology, IEA based on Ccl2 (Rno)
- ccn2a (cellular communication network factor 2a): marker via orthology, IEA based on Ccn2 (Rno)
- uts2a (urotensin 2, alpha): marker via orthology, IEA based on Uts2 (Rno)
- uts2b (urotensin 2, beta): marker via orthology, IEA based on Uts2 (Rno)
- vwf (von Willebrand factor): marker via orthology, IEA based on Vwf (Rno)
